Disease: hypomyelinating leukodystrophy 15
Species: Rattus norvegicus
Database: Alliance of Genome Resources disease annotations
Description: A hypomyelinating leukodystrophy characterized by onset of motor and cognitive impairment of variable severity in the first or second decade of life that has material basis in homozygous or compound heterozygous mutation in the EPRS1 gene on chromosome 1q41.
Identifier: DOID:0070398
Synonyms: EPRS1-RELATED CONDITION; HLD15
Parent terms: is a autosomal recessive disease; is a hypomyelinating leukodystrophy
Evidence codes: IEA electronic annotation

Associated genes (1):
- Eprs1 (glutamyl-prolyl-tRNA synthetase 1): implicated via orthology, IEA based on EPRS1 (Hsa)
